GOCC_GAMMA_TUBULIN_COMPLEX
Homo sapiens, MSigDB 2026.2.Hs, GO cellular component

gamma-tubulin complex

Exact source: GO:0000930

Members (18):
- MZT2A (mitotic spindle organizing protein 2A)
- TUBGCP3 (tubulin gamma complex component 3)
- NME7 (NME/NM23 family member 7)
- ACTB (actin beta)
- TUBGCP6 (tubulin gamma complex component 6)
- MARK4 (microtubule affinity regulating kinase 4)
- MZT1 (mitotic spindle organizing protein 1)
- BRCA1 (BRCA1 DNA repair associated)
- CPAP (centrosome assembly and centriole elongation protein)
- TUBGCP5 (tubulin gamma complex component 5)
- CDK5RAP2 (CDK5 regulatory subunit associated protein 2)
- TUBG2 (tubulin gamma 2)
- TUBGCP2 (tubulin gamma complex component 2)
- BLOC1S2 (biogenesis of lysosomal organelles complex 1 subunit 2)
- TUBGCP4 (tubulin gamma complex component 4)
- TUBG1 (tubulin gamma 1)
- MZT2B (mitotic spindle organizing protein 2B)
- TOPORS (TOP1 binding arginine/serine rich protein, E3 ubiquitin ligase)
